Organism: Xenopus tropicalis
Source: Gene Ontology annotations
Aspect: biological process
Evidence codes: IEA electronic annotation; ISS sequence or structural similarity

Genes annotated directly (6):
- ints12 (integrator complex subunit 12): acts upstream of or within, ISS; IEA
- ints13 (integrator complex subunit 13): acts upstream of or within, ISS
- ints14 (integrator complex subunit 14): acts upstream of or within, ISS
- ints6 (integrator complex subunit 6): acts upstream of or within, IEA
- ints6l (integrator complex subunit 6 like): acts upstream of or within, IEA
- ints9 (integrator complex subunit 9): acts upstream of or within, IEA

GO term: RNA polymerase II transcription initiation surveillance
A process that promotes premature RNA polymerase II transcription termination of transcripts that are unfavorably configured for transcriptional elongation by releasing RNA polymerase II from bound DNA or promoting RNA polymerase II degradation.
Identifier: GO:0160240
Parent terms: is a nuclear RNA surveillance; part of transcription initiation at RNA polymerase II promoter
